LINC02706
Homo sapiens, Enrichr library lncHUB lncRNA Co-Expression

Set type: genes whose expression correlates most with the named gene across public RNA-seq samples
Resource: https://amp.pharm.mssm.edu/lnchub/

Genes (100):
AKT2 APMAP BMF BOC CCDC179 CCDC187 CCDC8 CFAP44 CLDN9 CNTN4 CNTN5 CPAMD8 CYSLTR2 DACT1 DCT DMD EBF4 EMID1 EPM2AIP1 EPOR FFAR1 FIGNL2 FOXE1 FOXP4 FRAS1
FZD2 GALNT18 GDF6 GJA8 GNA14 GPX3 GRIK2 HHEX HOXA11 HOXD1 ICAM4 ID3 IGDCC3 IGF2 IGSF1 IKZF4 INS-IGF2 KCNJ15 KLRG2 LINGO2 MYLIP NIPAL1 NRXN3 NUDT3 NYNRIN
NYX OR4D5 OR6T1 OR8D4 OR9G1 PAPOLG PAX8 PBX2 PDX1 PKNOX2 PLAG1 PLD3 PLEKHG2 PLEKHH1 PPP1R21 PPY PRDM11 PRKCZ PRSS45P PTCHD4 RGL3 RILPL2 RNF144B ROR2 RSPH6A
SCUBE3 SELENOV SLC30A2 SLC7A10 SMAD7 SMAD9 SNHG32 SPMIP8 SSX5 SYF2 SYNE2 TENM3 TMEM35B TRMT44 XAGE2 XRCC1 ZCCHC3 ZDHHC1 ZFTA ZNF135 ZNF19 ZNF486 ZNF608 ZNF667 ZSCAN18
